Organism: Homo sapiens
Source: ChEA3 tissue library, lung
Content: genes co-expressed with the factor in samples of this tissue

Co-expressed genes (300):
C16orf54, CD3G, TRAF3IP3, SP140, SAMD3, IFITM1, MAST3, BTN3A2, SP100, APBB1IP, KLRK1, ANKRD44, APOBEC3G, PSTPIP1, SASH3, CLEC2D, RAC2, IKZF3, APOBEC3D, CORO1A, ARHGAP15, JAK3, STK17B, APOBEC3C, RCSD1,
PTPRC, SNX20, GIMAP7, TNIP3, CCNDBP1, STK4, C9orf78, CD37, PTPRCAP, TRAC, HCST, LCK, GIMAP4, SEPTIN1, CD84, TRBC2, SCML4, CD2, GVINP1, PYHIN1, TBC1D10C, GAB3, PTPN7, CD48, KLRC4-KLRK1,
CD8B, STAT4, CD8A, FYB1, ICAM3, AC013264.1, GPR174, ARHGAP25, HCLS1, SH2D1A, PTPN22, SLA, SLAMF7, CD27, FCMR, SIT1, LSP1, SKAP1, IFITM2, TRIM38, ABCD2, ARHGAP9, DENND2D, PSMB10, IL16,
CD3E, CD3D, ZAP70, ITGA4, CYTH4, ABI3, NKG7, KLRG1, EVI2A, CCL4, GZMH, TRBC1, MAP4K1, PVRIG, ARPC2, RASAL3, AOAH, GZMM, IKZF1, PARP8, CD96, LTB, GBP5, SELPLG, ARHGAP30,
LEPROTL1, TIGIT, DOCK8, LCP2, LIMD2, TAGAP, ARRDC5, ACAP1, GZMA, ITGB7, RP11-217O12.1, THEMIS, GPR171, UBASH3A, GIMAP1-GIMAP5, RP11-75L1.2, ITGAL, MBP, ARHGDIB, GMFG, PSMB8, FCRL6, FCRL3, AL078584.1, EVI2B,
TMEM229B, HERPUD2, BCL11B, INPP5D, GIMAP2, CCR5, GZMK, RP11-693N9.2, PSMB9, FASLG, CXCR3, GIMAP1, DEF6, IPCEF1, GNG2, APOBEC3H, IL27RA, GPR65, PPP2R2B, IL32, TRAT1, RESF1, TRGC2, FAM76A, LAT,
RTP4, PRKCQ, C1orf56, IRF2, NLRC3, RHOH, ADGRG5, PLAAT4, FGD3, RP11-16E23.4, ARAP2, CCL5, CASP1, PIK3CG, PRKACB, SLFN12L, LY9, LIME1, NFATC3, CD53, MOB3A, PATL2, NLRC5, IL10RA, CYFIP2,
CDC42SE2, CD52, CXCR6, KLRC4, ZNF80, CTSW, ISG20, CD200R1, VAMP2, EMB, SPN, TAOK3, LCP1, ITGAE, GIMAP5, JAKMIP1, TMSB4XP4, NMI, ELMO1, DCP1A, CTB-133G6.1, CELF2, PIK3CD, TAP1, CD69,
CARINH, KLRD1, IFNG, OAS2, CRLF3, CAMK4, ARHGAP45, P2RY10, ZNF831, PDCD1, ARHGEF3, TTC39C, TRGV2, ZNF683, BROX, SIRPG, DR1, SPATA4, RGS19, GZMB, DENND1C, UBE2L6, IL21R, TOMM20P2, CD6,
NFATC2, MYO1F, TRAV12-2, ARHGEF6, ITM2A, PTPN6, PTPN4, OXNAD1, CCL4L2, WIPF1, LPXN, TMBIM4, GNGT2, RGS14, PPP2R5C, MIER1, RP11-705C15.2, PTGDR, CXCR4, UCP2, TRIM21, TANK, IL2RG, TNFSF14, EOMES,
TRAV17, TOX, PSD4, IRF9, RP1-102G20.2, TNRC6B, RASGEF1B, ANTXRLP1, RP4-583P15.14, BCORP1, CBLB, TAPBP, SLAMF6, TRBV7-9, TMC8, CTD-2207O23.3, TNFSF8, SIDT1, JAML, GPR18, C2orf68, CD247, CD244, ASB2, IFI16,
SAMD9, KLHDC7B, SLA2, CTD-2021K4.1, SH2D2A, ITGB2, CTC-479C5.12, RP11-123C21.2, B3GAT2, MYO1G, IL2RB, IGHEP2, DOCK2, DCLRE1C, SAMSN1, SOCS1, ITK, PRF1, ELF1, IGHV1OR15-1, RP11-294C11.4, FTH1P22, P2RY8, MPZL3, NCKAP1L

Transcription factor: SP110 (SP110 nuclear body protein)
